Organism: Caenorhabditis elegans
Source: TargetScan Worm 6.2
Method: predicted from conserved seed matches in 3' UTRs; 8mer sites are usually the strongest, then 7mer-m8 and 7mer-A1

Predicted targets with a conserved site (274):
pqn-20, cyk-1, che-10, gpb-1, F21D12.3, gei-1, lim-9, unc-60, flp-10, osta-2, R05G6.10, T05A7.7, unc-16, mstr-1, lin-41, syd-9, phosphotransferase, clec-161, K10D6.4, trpp-9, nhr-14, unc-7, wip-1, pat-2, shc-2,
gip-2, C02D5.2, slc-25A10, cnb-1, unc-80, miz-1, picc-1, bcl-11, Y43E12A.2, tric-1B.2, bris-1, peb-1, ceh-18, C16C10.1, egl-46, unc-33, cki-1, K07H8.2, lrk-1, Y46G5A.29, pept-3, egl-13, col-93, men-1, rskn-2,
larp-5, slc-25A46, F39H2.3, arf-5, ima-3, efl-3, mboa-7, ceh-48, F48E8.4, fli-1, C15H9.5, alh-4, snpn-1, Y92H12BM.1, klp-3, vwa-8, pkc-1, F59D12.2, unc-22, hum-2, kvs-5, fig-1, gob-1, T24B8.4, PHD-finger,
sem-4, cdh-3, nhr-17, ZK131.11, mig-39, vglu-2, C08G5.5, phka-1, moc-5, B0041.5, mlt-7, rpy-1, syd-2, T21B6.3, F10C2.5, agmo-1, trpp-12, rars-2, ngat-1, mpz-1, ipla-7, nhr-21, man(9)-alpha-mannosidase, rab-30, fbxl-3,
T01G1.4, suca-1, pcyt-2.1, egl-15, clh-2, nhr-66, acy-1, dve-1, C13E3.1, ccd-5, R07G3.8, unc-44, apr-1, mekk-3, ckr-1, paa-1, fitm-2, T12E12.6, bmy-1, ttbk-7, vav-1, mex-6, W05H7.1, R06A10.4, sul-2,
nep-26, dbd-5, mlc-3, F53B1.8, osta-3, gly-9, kin-4, pos-1, C38H2.2, F09F7.5, skat-1, skpo-2, fcmt-1, mapk-15, cdh-8, T25D10.4, goa-1, dnj-24, F57G12.2, dkf-2, emc-1, mtm-5, C02B10.3, fsn-1, F55D12.5,
sup-12, T27E4.7, unc-75, gly-13, mab-10, exc-7, gpb-2, ceh-45, chdp-1, K09G1.1, unc-130, cdgs-1, C55C3.1, unc-76, clh-1, H10D18.5, Y54F10AR.1, fox-1, eat-16, rab-39, nssp-35, unc-82, lpd-3, dma-1, unc-26,
unc-108, dod-6, bath-40, kcc-1, D2023.1, ZK121.2, ngn-1, blos-2, sep-1, nish-1, K02D10.4, nstp-4, inx-1, dpy-21, C15F1.1, gmeb-2, F35H10.10, deb-1, F35A5.8, sek-3, hst-3.2, Y18H1A.9, swan-2, ketn-1, madf-5,
ptp-1, F54D5.7, dmd-6, vti-1, mdt-15, dnj-7, crp-1, C25H3.8, unc-14, vps-8, piki-1, Y48G9A.9, cnt-2, nlp-49, K02A2.5, H09F14.1, pde-4, cwn-1, nhx-8, kin-1, unc-18, ttx-7, ces-1, fndc-1, dep-1,
hum-5, tag-325, mbl-1, mab-31, rilp-1, eva-1, C03A3.2, vhp-1, tatn-1, cyk-3, kin-2, bus-4, tyrosinase, sma-5, K10B3.5, C15H9.4, mex-1, unc-55, tag-131, kcmf-1, nhr-48, pqn-73, rbc-2, K05F1.6, zag-1,
perm-3, clr-1, imp-2, lin-66, ast-1, hpo-27, daf-19, snt-1, F21F3.7, tbc-7, ced-5, noca-2, B0361.9, tcer-1, C18B12.4, magu-2, acs-22, dbd-15, C01B10.9, F39D8.3, tag-321, F58H1.5, D2005.6, lipase

microRNA family (representative): cel-miR-247
